Therapeutic Target Database, literature-reported target

Drugs by highest clinical status
Investigative: indole-3-propionic acid (inhibitor); 5-hydroxy-L-tryptophan (inhibitor)

Function: Neutral amino acid/proton symporter. Has a pH-dependent electrogenic transport activity for small amino acids such as glycine, alanine and proline. Besides small apolar L-amino acids, it also recognizes their D-enantiomers and selected amino acid derivatives such as gamma-aminobutyric acid (By similarity).
Synonyms: hPAT1; Proton/amino acid transporter 1; Proton-coupled amino acid transporter 1; PAT1
Gene: SLC36A1
Target: Solute carrier family 36 member 1 (SLC36A1)
